Organism: Caenorhabditis elegans
Source: miRecords validated targets

Validated targets (1):
- die-1 (C2H2-type domain-containing protein): PMID 15306811

microRNA: cel-miR-273
